PMC4930192-pone.0158369.s011.xlsx-Blad1-Conserved Down
Homo sapiens, Enrichr library Rummagene signatures

Study: PMC4930192
Set type: gene sets mined from supplementary tables of open-access papers
Resource: https://rummagene.com/

Labelled down (12):
AFF3, BPTF, FLT3, NEFH, HPGD, PAQR8, ITGA4, HIF1A, CD163, BANK1, KCTD14, DYNLL1
